Organism: Homo sapiens
Source: miEAA, GO Annotations mature

microRNAs (2):
- hsa-miR-128-3p
- hsa-miR-519d-3p

microRNA set: positive regulation of cell adhesion (GO:0045785)
